Transcription factor: ARHGAP35 (Rho GTPase activating protein 35)
Species: Homo sapiens
Database: ChEA3 tissue library, upper GI
Content: genes co-expressed with the factor in samples of this tissue

Co-expressed genes (300):
HUWE1, LRP1, BLTP2, ZHX3, NACC2, SKI, EPAS1, HSPG2, SPTAN1, HTT, ABCC1, TBC1D16, UBR4, PKD1, DYNC1H1, KIF1C, MGAT5, ASB2, PTPRS, AHNAK, VPS13D, SORT1, ATP2B4, SBF1, TLN1,
KMT2D, NDST1, PIP5K1C, SORBS1, LAMC1, CDC42BPB, ITGB3, AHNAK2, GALNT15, SAMHD1, DGCR8, KLF9, GSN, TACC1, PYGB, RASSF3, RYR2, PPP1R12B, MAOA, ZNF106, NCKAP1, PLIN4, PCNX1, EIF4EBP2, ITGAV,
MED13L, CBX7, FYCO1, EHBP1L1, COL12A1, EIF4G2, ACTN1, IGF2R, C3, UBR5, FLNA, CRIM1, ZZEF1, ARHGEF11, USP9X, TMEM54, SLC38A1, BIVM-ERCC5, SPEG, LMTK2, JPH2, FLNC, ARRDC4, GABRA5, GRAMD4,
TNXB, PTPN11, WNK1, DAB2IP, CPXM2, HMCN1, HIPK3, LAMB2, C4B, JADE2, CLIC4, TNS1, KL, PRUNE2, MEIS3P1, LPP, HERC2, PRPF8, SYNPO2, PPP1R12C, TNRC18, ZC3H7B, GPX3, FAT1, NPR1,
DAAM2, CNOT1, PTGS1, RANBP2, FKBP5, LTBP1, PALLD, CASTOR2, ALPK3, NOTCH2, AOX1, TAOK2, ESYT2, SH3D19, MACF1, EEF2, MYO1C, SCAP, TMEM129, CACNA1H, KLF13, CSDE1, EEF1A1P11, CTDSP2, ATP8A2P2,
ZC3H4, FEM1B, UBE4B, TEAD1, VWF, TRAK2, ITGA7, CSRP1, ADAM15, SYNPO, CASZ1, CNN1, CBX6, AMOTL1, HMGN4, CELSR2, PLXNA1, TRRAP, SPTBN1, ZBTB7B, RP11-958N24.1, FNBP1, ITGA5, MICALL1, AC013264.1,
PGM5, MAMDC2, GATA2, SETD3, DNAJC5, C4A, PACSIN2, MCM9, UNC13B, ALDH1B1, FOSL2, MYH11, TRAPPC10, CHRDL1, SCARA5, ANTXR2, ARFGEF2, SMG5, XYLT1, SVIL, ARHGEF17, ZNF460, PITPNM2, CCNL1, DPP9,
USP24, HIVEP2, RAPGEF1, VCL, ATL3, PPP1CB, DDX39B, EVC, HIPK2, DNAJC13, LONRF1, IGSF9B, NOP53, ILRUN, CTD-2010I16.1, NR2C2, KIAA0232, PPTC7, ZFYVE26, NT5DC3, A4GALT, TMEM252, IL13RA1, AQP1, SMG1P4,
ACACA, PCDHGB1, ATP9A, HECTD1, TIMP3, ZBTB47, ABL1, MFHAS1, KCNMA1, MFN2, DYSF, DOCK9, TENT5B, PRELP, PDXK, CTIF, ZFYVE9, SIGLEC1, TAGLN2P1, SH3BP4, AL135787.1, COL4A4, DENND11, STON1, NRP2,
TGFBR2, PIK3R1, BICD2, STK16, MYO1E, SPOCK1, FOXK1, LLGL1, PCNX3, ATP2A2, TOM1L2, DLST, ARHGEF18, MAOB, SFRP5, MAPK11, H6PD, TPSAB1, GPD1L, ANKRD33B, ADCY3, AOC3, AKAP13, EIF4A2, ACTN4,
NIBAN1, IGF1R, NFE2L1, CTNNB1, EWSR1, STK40, RPL4, DOCK11, MAFK, C7, NCS1, AC096949.1, SLC22A3, HCRTR1, GAS6, EFCAB14, ARHGEF37, PNPLA6, HSPB8, SEPTIN9, FAM53B, PLXNB1, EPB41L1, RP11-1212A22.1, PKP4,
PLCD3, ADCY9, SNX19, TAGLN, AC009487.6, EIF4A1, PTPN21, MAP4, KCNQ4, RNF213, CTNND1, CLTC, ZBTB16, IL6ST, DAG1, NKD1, SEC24C, KITLG, VIT, TRIO, PRRC2B, FAM168B, RP11-162P23.2, APP, CPT1A
